# PHF20

Organism: Homo sapiens
Source: Harmonizome dataset Pathway Commons Protein-Protein Interactions
Set type: interacting protein
Association: protein-protein associations from low-throughput or high-throughput protein-protein interaction data
Measurement: association by data aggregation

PHD finger protein 20.  (NCBI Entrez Gene Database, 51230)

Genes (351):
ABCA1, ABCA9, ABCB1, ABRA, ACACA, ACACB, ACTC1, ADAMTS20, ADNP, AGK, AGPAT1, AHNAK, AHNAK2, AIFM2, AJAP1, AKT1, ALPK3, ANLN, AP4B1, ARFGAP1, ARG1, ARID4B, ARID5B, ASH2L, ATM,
ATP5F1C, ATP5PO, ATP6V1D, BACC1, BAHCC1, BICRA, BPTF, BRD10, BRWD1, BUB1, C4A, CACNA1G, CALCOCO2, CALD1, CAVIN3, CBFB, CCM2L, CDC26, CDC42EP1, CDK5RAP2, CDV3, CENPV, CEP170, CEP55, CFAP91,
CFL1, CHAF1B, CHD8, CKAP4, CLEC11A, CLSTN1, CNOT11, CNOT4, CNTN5, CPSF2, CROCC, CSF1, CSMD2, CTBP1, CTR9, CYBA, CYP2U1, DACT1, DDX24, DDX42, DDX47, DDX51, DENND3, DENND6B, DHX58,
DIP2B, DIRAS2, DNAH8, DNAJB12, DPM1, DUSP15, DYNC1LI1, DYNLRB1, E2F6, EHHADH, ELFN1, EP400, EPC1, ERBIN, ERP44, ETV3, ETV6, EXOSC1, FAF2, FAM117B, FANCM, FASTKD1, FERMT3, FLNA, FN1,
FOSL2, FOXC2, FRMD6, FRMPD4, FZD10, FZR1, GABRR1, GEMIN5, GFPT1, GMNN, GPR158, GSK3B, GTF3C4, H1-1, H2AC4, H2AZ1, H2BC14, H3-3A, H3C2, H4C6, HADHB, HCFC1, HCFC2, HIRA, HK1,
HNRNPC, HOXA10, HOXB5, HSD17B4, HSPB1, IGF2BP2, IL16, IL1B, IMMT, INO80C, INSM1, ITGAL, JUN, KALRN, KANK2, KANSL1, KANSL2, KANSL3, KARS1, KAT8, KCNG3, KIAA0319, KIF12, KIF20B, KLF10,
KMT2A, LAS1L, LBX2, LCN12, LGALS1, LGALS7B, LIMS1, LOX, LRP1B, LUZP1, MAGEB10, MAGI1, MAP1A, MAP3K1, MAP3K5, MAP3K7, MAP7D1, MAST4, MATN4, MAX, MCF2L2, MCM4, MCRS1, MCTP2, MED12L,
MFHAS1, MGA, MIB1, MIDEAS, MRGBP, MRPL14, MRTFA, MSL1, MSL2, MSL3, MTRF1, MUC3A, MUC5AC, MYC, MYO18A, MYO1D, NAIP, NAV3, NCOR1, NCOR2, NFIL3, NOMO2, NPC1L1, NPR1, NPTX2,
NRDC, NRF1, NUP98, OBSCN, OGT, OPHN1, OTUD4, PADI2, PALD1, PATL1, PCBP2, PDHA2, PDLIM4, PDS5B, PELP1, PFDN2, PGD, PHF20L1, PHF6, PITX2, PKM, PLA2G4A, PLEKHH1, PLOD2, PML,
POLG, POLR3A, POP4, PPA2, PPIP5K2, PPP2R3B, PREX2, PRG4, PRKAR1B, PRPF31, PRR11, PRRC2A, PSMA3, PSMC1, PSMD2, PTBP1, QPCTL, RAB11FIP5, RAD50, RAG1, RALGAPA1, RBBP5, RBFA, RBFOX2, RBM10,
RBM39, RFX7, RIMS2, RNF2, RPL26L1, RPP30, RPRD2, RPS16, RPS2, RPS21, RPS27L, RRM1, RRP1B, RUNX1, RUNX2, RUVBL1, RUVBL2, SACS, SAMD9L, SBNO2, SDF4, SDHA, SEC11C, SENP3, SERPINH1,
SETX, SGO2, SH3RF1, SHANK2, SHE, SIPA1L3, SLC25A10, SMARCA5, SMC6, SMTN, SMYD4, SNRPD2, SNRPF, SNX19, SPATA31H1, SQOR, ST6GALNAC6, SUCLG1, SUCLG2, SYNE1, TAF1, TAF2, TAF4, TAF6, TAF7,
TAF9, TBL2, TDG, TENM2, TEX10, TEX2, TMEM131L, TMPRSS11A, TNFRSF18, TNPO1, TNR, TNS2, TP53, TPH1, TPP1, TRABD2A, TRAK1, TRAP1, TRPM1, TRRAP, TUBA4A, TUBB3, TUBB6, TUFM, TXN,
UBA1, UBA52, UBC, UBTF, UQCRFS1, USP10, USP36, USP48, WDFY3, WDR5, WIPF1, XKRX, XYLT1, YAF2, ZBTB18, ZBTB40, ZC3H18, ZC3H7B, ZFHX3, ZNF106, ZNF354B, ZNF541, ZNF586, ZNF703, ZNF740,
ZZEF1

Link: http://www.ncbi.nlm.nih.gov/gene/51230
